GO term: regulation of protein modification by small protein conjugation or removal
Species: Drosophila melanogaster
Database: Gene Ontology annotations
Description: Any process that modulates the frequency, rate or extent of protein modification by small protein conjugation or removal.
Identifier: GO:1903320
Parent terms: is a regulation of post-translational protein modification
Regulates: regulates protein modification by small protein conjugation or removal
Child terms with annotated genes: regulation of protein ubiquitination (19); regulation of protein sumoylation (3); regulation of protein desumoylation (1); regulation of protein deneddylation (1); regulation of protein deubiquitination (3); negative regulation of protein modification by small protein conjugation or removal (7); positive regulation of protein modification by small protein conjugation or removal (18); regulation of protein neddylation (13)
Aspect: biological process
Evidence codes: IEA electronic annotation

Genes annotated directly (1):
- Cand1 (Cullin-associated and neddylation-dissociated 1): involved in, IEA

Further genes annotated to more specific terms (36):
- alien (alien)
- Atg8a (Autophagy-related 8a)
- bam (bag of marbles)
- bchs (blue cheese)
- car (carnation)
- CG13705 (uncharacterized protein)
- CG30496 (uncharacterized protein)
- CG32237 (uncharacterized protein)
- CG4911 (uncharacterized protein)
- CG8209 (uncharacterized protein)
- CSN1a (COP9 signalosome subunit 1a)
- CSN1b (COP9 signalosome subunit 1b)
- CSN3 (COP9 signalosome subunit 3)
- CSN4 (COP9 signalosome subunit 4)
- CSN5 (COP9 signalosome subunit 5)
- CSN6 (COP9 signalosome subunit 6)
- CSN7 (COP9 signalosome subunit 7)
- CSN8 (COP9 signalosome subunit 8)
- Cul1 (Cullin 1)
- Diap1 (Death-associated inhibitor of apoptosis 1)
- Diap2 (Death-associated inhibitor of apoptosis 2)
- dod (dodo)
- FANCI (Fanconi anemia complementation group I)
- FipoQ (F-box involved in polyQ pathogenesis)
- fu (fused)
- krz (kurtz)
- Ndfip (Nedd4 family interacting protein)
- Rabex-5 (Rabaptin-5-associated exchange factor for Rab5)
- Rack1 (Receptor of activated protein kinase C 1)
- rb (ruby)
- rpr (reaper)
- SCCRO (Squamous cell carcinoma-related oncogene)
- SCCRO3 (Squamous cell carcinoma-related oncogene 3)
- SCCRO4 (Squamous cell carcinoma-related oncogene 4)
- Son (Son RNA binding protein)
- STUB1 (STIP1 homology and U-box containing protein 1)
